Regulator: Rora (RAR-related orphan receptor alpha)
Species: Mus musculus
Database: RegNetwork

Targets (1):
- Atxn1 (ataxin 1)
